# voltage-gated potassium channel activity involved in atrial cardiac muscle cell action potential repolarization (GO:0086089)

Organism: Mus musculus
Source: miEAA, GO Annotations indirect mature

microRNAs (6):
mmu-miR-1927, mmu-miR-3110-5p, mmu-miR-329-3p, mmu-miR-362-3p, mmu-miR-362-5p, mmu-miR-5125
